GO term: protein modification by small protein conjugation
Species: Sus scrofa
Database: Gene Ontology annotations
Description: A protein modification process in which one or more groups of a small protein, such as ubiquitin or a ubiquitin-like protein, are covalently attached to a target protein.
Identifier: GO:0032446
Parent terms: is a protein modification by small protein conjugation or removal
Child terms with annotated genes: protein ubiquitination (408); protein sumoylation (27); ISG15-protein conjugation (6); protein urmylation (4); protein neddylation (8); protein ufmylation (7)
Aspect: biological process
Further genes annotated only to more specific terms: 447
Evidence codes: IBA biological aspect of ancestor; IEA electronic annotation

Genes annotated directly (5):
- UBA6 (ubiquitin like modifier activating enzyme 6): involved in, IEA
- UBA3 (ubiquitin like modifier activating enzyme 3): involved in, IEA
- ATG7 (autophagy related 7): involved in, IBA
- ATG10 (autophagy related 10): involved in, IBA
- UBA2 (ubiquitin like modifier activating enzyme 2): involved in, IEA
